Gene list: zinc
Species: Homo sapiens
Database: Harmonizome dataset GeneRIF Biological Term Annotations
Set type: biological term
Association: gene-biological term associations from literature-supported statements describing functions of genes
Measurement: association by literature curation

Genes (376):
TET1, NEIL2, SLC39A8, ZNF224, SLC40A1, ABRAXAS2, IFNG, MMP10, TRPC6, RCHY1, IKBKB, STAT3, SPI1, HDAC6, SLC39A12, UBC, ADH5, SLC11A2, OPRPN, BCL2L1, HDAC4, REN, PMS2, S100A12, EGLN1,
SLC39A9, CRYAA, RREB1, CTCF, CD14, SOD1, HDAC7, ATP6AP2, FHL2, SLC39A1, HINT1, CDKN1A, CD34, ZNF267, TRPV6, EIF4E2, IFNAR2, LIN28A, RAD18, RAPGEF3, OVOL3, PRDM16, NR3C1, ZMPSTE24, CBLC,
SLC39A4, ALPL, WT1, PATZ1, MT1X, DCLRE1A, ZEB2, HINFP, KPNA2, THAP1, AFG3L1P, TRPV5, AR, S100A9, BRCA1, SLC30A4, NFKB1, IGF1R, ADAMTS13, CA1, JAZF1, RPL11, HMOX1, S100A8, LCK,
KLF4, USP5, SLC30A6, SMPD1, H3C15, MT1H, NFE2L2, ZFAND2B, ZNF593, ZNF12, SLC30A5, TET2, SCARF1, ZNF24, RAD50, PHF1, SF1, CA2, ZNF436, TNF, ZNF462, MIRLET7A1, HDAC2, BMI1, KCNH2,
ZNF366, TNFSF11, MT2A, PRNP, EGFR, MIR200B, SLC30A1, ZEB1, PARP1, UHRF2, KPNB1, GABRB2, PRL, MECOM, LNPEP, CHRM1, CPSF3, RPL5, CIZ1, L3MBTL2, SLC30A8, ZFP91, APLF, MIR182, PSMD14,
RBCK1, ZNF93, PTPRN, CA6, SLC39A2, ICAM1, HDAC3, WRNIP1, ZNF675, ZBTB38, KLF1, MAZ, ZIC3, ZIC4, HDAC1, MT3, CPA2, BCL2L11, ZFPM2, HSPA1B, IGF1, TP53, GTF2E1, CASP6, EPS8,
BAX, ALK, ZCRB1, MAP3K14, IKZF1, GLI2, TPPP, NR1D2, SLC30A3, TFAP2A, SREK1IP1, TRIM28, RTN4RL2, CLIP1, SLC39A13, IL6, MT1G, ZNF263, KLF6, BRCA2, SLC30A2, ZNF746, CNBP, TRAF6, ITGAM,
INS, BIRC5, BCL2, SOX17, HNF4A, TGFB1I1, DNPEP, MIR183, IKZF2, MIRLET7G, ZBTB32, GLRA1, RELA, SMAD4, TAB2, SP1, ING5, FOXJ3, CHURC1, RANBP2, ZNHIT2, LIMS1, ZNF350, CRMP1, SLC39A10,
ZNF521, AKT1, ZFP36, PCNA, ALAD, TIMP1, TNFAIP3, ZNF284, GSK3B, MAPT, PKM, MT1A, TRPM3, OVOL1, EEA1, DGKD, ZIC1, MAGEA3, ERBB2, DUSP12, ZBTB35, FHL3, THAP5, MIR96, PIK3CA,
NEDD4, OVOL2, CD8A, RHO, EPCAM, BMP4, TAB3, CREBBP, H1-5, BRF1, CTSB, NUP153, KNG1, YY1, ZFX, CCND1, ZNF141, ZNF202, PTMA, VEGFA, SNAI1, ZBTB16, HIPK2, ZNF217, GAD2,
FOLH1B, SLC39A14, APP, RBPJ, ZFPM1, NEWENTRY, PDGFRA, PROC, DEPDC1, ATP7B, LEP, MMP2, DPF2, POLA1, MBNL1, EP300, SLC39A6, AZGP1, SNAPC3, GIGYF2, ZMYND8, MTHFR, TSHZ1, DCTN1, ZKSCAN4,
HOXB13, MTF1, KDM1B, CRYAB, EGR1, MIR128-2, GABRG2, FIZ1, CUL5, INSM2, HIC1, CBFA2T3, SLC30A7, HAMP, FAM170A, MCOLN1, IAPP, KLF5, H4C16, HRG, ZNF692, ZNF335, NOTCH1, IL1B, RNF114,
LGALS3, ZBTB33, LMO2, PRDM4, RPS6KB1, RAN, SHH, CXCL8, OPA1, SLC39A5, GLI1, MYC, GFI1B, P2RX2, MRE11, PHF6, SRSF6, GTF2B, GATA1, SQSTM1, CCND2, VCP, PIAS1, GATA2, SMAD2,
ZFP36L1, GABRA1, BDNF, KLK12, SLC39A7, MMP8, MZF1, ATP13A2, MGMT, MDM2, KCNK9, ZNF468, LANCL1, FOXO1, PLAGL1, SUMO1, SLC1A1, SLC39A3, HIF1A, MT1F, ALOX5, CD4, SHMT1, ZNF133, FUS,
ZAR1L, PRKN, KCNA3, MT1E, IKBKG, CD1D, ADAM10, CCL21, NOS2, GATA3, PIP, CFH, KAT6A, SREK1, S100A1, HTN3, S100A7A, CDK4, ACE, RNF112, ZNF266, ILK, RCAN1, POLH, MBNL2,
DNMT1
